Compound: METHAMPHETAMINE
Species: Homo sapiens
Database: DGIdb

Targets (24):
- ADRA1A (adrenoceptor alpha 1A): TEND
- ADRA1B (adrenoceptor alpha 1B): TEND, TTD
- ADRA2A (adrenoceptor alpha 2A): TdgClinicalTrial
- ADRA2B (adrenoceptor alpha 2B): TdgClinicalTrial
- ADRA2C (adrenoceptor alpha 2C): TdgClinicalTrial
- ANKS1B (ankyrin repeat and sterile alpha motif domain containing 1B): PharmGKB
- ARRB2 (arrestin beta 2): PharmGKB
- DAOA (D-amino acid oxidase activator): PharmGKB
- DRD2 (dopamine receptor D2): TTD
- DRD3 (dopamine receptor D3): PharmGKB
- DTNBP1 (dystrobrevin binding protein 1): PharmGKB
- ESR1 (estrogen receptor 1): PharmGKB
- GAD2 (glutamate decarboxylase 2): PharmGKB
- HTR1A (5-hydroxytryptamine receptor 1A): PharmGKB
- MAOA (monoamine oxidase A): TdgClinicalTrial
- MAOB (monoamine oxidase B): TdgClinicalTrial
- PICK1 (protein interacting with PRKCA 1): PharmGKB
- SLC18A1 (solute carrier family 18 member A1): TdgClinicalTrial
- SLC18A2 (solute carrier family 18 member A2): TdgClinicalTrial
- SLC6A2 (solute carrier family 6 member 2): inhibitor; ChEMBL, TdgClinicalTrial
- SLC6A3 (solute carrier family 6 member 3): inhibitor; ChEMBL, TdgClinicalTrial
- SLC6A4 (solute carrier family 6 member 4): inhibitor; ChEMBL, TdgClinicalTrial
- SLC6A9 (solute carrier family 6 member 9): PharmGKB
- TAAR1 (trace amine associated receptor 1): TdgClinicalTrial
